Organism: Homo sapiens
Source: miEAA, miRWalk GO mature

microRNAs (28):
- hsa-miR-222-3p
- hsa-miR-124-3p
- hsa-miR-204-5p
- hsa-miR-155-5p
- hsa-miR-19a-3p
- hsa-miR-339-5p
- hsa-miR-23a-3p
- hsa-miR-532-3p
- hsa-miR-16-5p
- hsa-miR-19b-3p
- hsa-miR-331-3p
- hsa-miR-130b-3p
- hsa-miR-1226-3p
- hsa-miR-23b-3p
- hsa-miR-149-5p
- hsa-miR-488-5p
- hsa-let-7b-5p
- hsa-miR-191-5p
- hsa-miR-185-5p
- hsa-miR-34a-5p
- hsa-miR-615-3p
- hsa-miR-335-5p
- hsa-miR-744-5p
- hsa-miR-324-3p
- hsa-miR-200a-3p
- hsa-miR-221-3p
- hsa-miR-30a-5p
- hsa-miR-214-3p

microRNA set: GO0060742 epithelial cell differentiation involved in prostate gland development
